microRNA set: PLEKHH3
Species: Homo sapiens
Database: miEAA, miRTarBase mature

microRNAs (2):
- hsa-miR-335-5p
- hsa-miR-92a-3p
